Disease: hypoplastic or aplastic tibia with polydactyly
Species: Danio rerio
Database: Alliance of Genome Resources disease annotations
Description: A syndrome characterized by preaxial polydactyly of the hands and feet and hypoplasia or aplasia of the tibia that has material basis in heterozygous mutation in the SHH regulatory region (ZRS) located in intron 5 of the LMBR1 gene on chromosome 7q36.3.
Identifier: DOID:0111564
Synonyms: absence of tibia with polydactyly; absent tibia-polydactyly syndrome; hypoplasia of tibia with polydactyly; hypoplasia or aplasia of tibia with polydactyly; hypoplastic tibiae-postaxial polydactyly syndrome; polydactyly with absent tibia
Parent terms: is a autosomal dominant disease; is a polydactyly; is a syndrome; is a Ectromelia; is a Absence of Tibia
Evidence codes: IEA electronic annotation

Associated genes (3):
- lmbr1 (limb development membrane protein 1): implicated via orthology, IEA based on LMBR1 (Hsa)
- shha (sonic hedgehog signaling molecule a): implicated via orthology, IEA based on SHH (Hsa)
- shhb (sonic hedgehog signaling molecule b): implicated via orthology, IEA based on SHH (Hsa)
